hepatic granulomatosis
Homo sapiens, Harmonizome dataset GWASdb SNP-Phenotype Associations

The presence of multiple granulomas in the liver as based on pathological examination. Granulomas are small 0.5 to 2 mm collections of modified macrophages called epithelioid cells usually surrounded by lymphocytes. (Human Phenotype Ontology, HP_0011955)

Link: http://jjwanglab.org/gwasdb/gwasdb2/gwasdb2/go_trait/HP:0011955
Set type: phenotype
Association: gene-phenotype associations by manual GWAS curation
Measurement: genetic association by data aggregation from genome-wide association and other genetic association studies

Genes (66):
- HLA-B (major histocompatibility complex, class I, B)
- PSORS1C1 (psoriasis susceptibility 1 candidate 1)
- IL10 (interleukin 10)
- CCHCR1 (coiled-coil alpha-helical rod protein 1)
- MICA (MHC class I polypeptide-related sequence A)
- MOG (myelin oligodendrocyte glycoprotein)
- ERAP1 (endoplasmic reticulum aminopeptidase 1)
- C6orf15 (chromosome 6 open reading frame 15)
- POLR1HASP (POLR1H antisense, pseudogene)
- HCP5 (HLA complex P5)
- KLRC4 (killer cell lectin like receptor C4)
- STAT4 (signal transducer and activator of transcription 4)
- PSORS1C2 (psoriasis susceptibility 1 candidate 2)
- TFCP2L1 (transcription factor CP2 like 1)
- HLA-F-AS1 (HLA-F antisense RNA 1)
- MICB (MHC class I polypeptide-related sequence B)
- DDR1 (discoidin domain receptor tyrosine kinase 1)
- MUCL3 (mucin like 3)
- DDX39B (DExD-box helicase 39B)
- LTA (lymphotoxin alpha)
- HCG18 (HLA complex group 18)
- RNF175 (ring finger protein 175)
- TRIM26 (tripartite motif containing 26)
- NFKBIL1 (NFKB inhibitor like 1)
- FOXP1 (forkhead box P1)
- CLASP2 (cytoplasmic linker associated protein 2)
- ATP6V1G2 (ATPase H+ transporting V1 subunit G2)
- VARS2 (valyl-tRNA synthetase 2, mitochondrial)
- ATP6V1G2-DDX39B (ATP6V1G2-DDX39B readthrough (NMD candidate))
- CCDC180 (coiled-coil domain containing 180)
- ASTN2 (astrotactin 2)
- LACC1 (laccase domain multifunctional purine nucleosidase 1)
- HLA-F (major histocompatibility complex, class I, F)
- SFTA2 (surfactant associated 2)
- GPM6A (glycoprotein M6A)
- POU5F1 (POU class 5 homeobox 1)
- KLRK1 (killer cell lectin like receptor K1)
- CSMD1 (CUB and Sushi multiple domains 1)
- HCG27 (HLA complex group 27)
- FBXL2 (F-box and leucine rich repeat protein 2)
- MUC22 (mucin 22)
- DOCK4 (dedicator of cytokinesis 4)
- UBP1 (upstream binding protein 1)
- NSMCE2 (NSE2 SUMO ligase component of SMC5/6 complex)
- MCF2L2 (MCF.2 cell line derived transforming sequence-like 2)
- DCC (DCC netrin 1 receptor)
- ZC3H13 (zinc finger CCCH-type containing 13)
- WDFY4 (WDFY family member 4)
- EFCAB11 (EF-hand calcium binding domain 11)
- PPP1R10 (protein phosphatase 1 regulatory subunit 10)
- MDC1 (mediator of DNA damage checkpoint 1)
- JARID2 (jumonji and AT-rich interaction domain containing 2)
- IL1R2 (interleukin 1 receptor type 2)
- WWTR1 (WW domain containing transcription regulator 1)
- CCDC42 (coiled-coil domain containing 42)
- LOC100287329 (uncharacterized LOC100287329)
- ACSBG1 (acyl-CoA synthetase bubblegum family member 1)
- FXYD5 (FXYD domain containing ion transport regulator 5)
- FYCO1 (FYVE and coiled-coil domain autophagy adaptor 1)
- ILDR1 (immunoglobulin like domain containing receptor 1)
- CDHR3 (cadherin related family member 3)
- CDSN (corneodesmosin)
- TCF19 (transcription factor 19)
- CPVL (carboxypeptidase vitellogenic like)
- UBAC2 (UBA domain containing 2)
- UBASH3B (ubiquitin associated and SH3 domain containing B)
